Organism: Homo sapiens
Source: Enrichr library Tabula Sapiens
Set type: marker genes of a cell type
Resource: https://tabula-sapiens-portal.ds.czbiohub.org/

Genes (100):
RPS27A RPS8 HLA-B RPS16 B2M FTL NFKBIA CXCL5 S100A6 RPS18 RPL32 MT-ND4 RPL9 HLA-DRA RPL21 RPL12 ID2 MT-ND1 RPS6 FAU MAP4K4 HLA-A TPT1 SOD2 RPL39
RPL23A VIM CXCL8 RPLP2 RPL34 RPS21 MT-ND3 RPL35A RPS29 DAPP1 CXCL3 MT-CO3 NFKB1 TMSB10 CST7 RPL37 RPL18A MT-CO1 CD74 AKAP12 IER3 SRGN HLA-DRB1 PMAIP1 RPS14
THBS1 MT-ND2 IDO1 RPL19 CCL22 TIMP1 RPS15 CCR7 RPLP1 MT2A TMSB4X MYL6 RPL11 HLA-DPA1 MT-ATP6 RPL28 RPS11 PTMA RPL13A CXCL1 RPL37A BTG1 PABPC1 EEF1A1 CD83
RPS24 RPL30 CFLAR PNRC1 IL1B REL BIRC3 RGS1 RPL8 RPS3A CST3 EREG FTH1 RPS27 MT-CYB RPS23 MT-CO2 RPL41 UBA52 COXFA4L3 RPS2 RPL36 RPS28 RPS15A RPS19

Gene set: Skin-cd141-positive Myeloid Dendritic Cell
